# ZNF408 (zinc finger protein 408)

Organism: Homo sapiens
Source: ChEA3 tissue library, skin
Content: genes co-expressed with the factor in samples of this tissue

Co-expressed genes (300):
DDX28, C11orf68, AP2S1, ASPHD1, TMEM141, PEX10, TSR3, LSM4, ADISSP, TNFSF9, EMD, BCL7B, PPP1R14B, YDJC, AURKAIP1, TAF10, C1orf122, RBM42, DOHH, NT5C, LSM7, ADRM1, MVB12A, DDT, MZT2A,
CHLSN, FAM174C, PHLDA3, SCAND1, SSNA1, METTL26, ABCB8, TUSC2, ABHD16B, RAB5IF, NXT1, URM1, PEX39, TSEN34, DDA1, ENDOG, PRKRIP1, EIF4EBP1, METRN, RP11-381E24.4, INTS5, COPE, CCDC124, TNFRSF12A, RP11-22B23.2,
HOXA1, PPDPF, RHOD, MZT2B, MANBAL, PRRG2, METTL27, SPNS1, GPX1, BBLN, RPS6KA4, MIEN1, NPW, NUBP2, AC018867.1, BAX, TRMT61A, FAU, SLC25A39, RNF126, BAD, POLR1E, PRELID1, MRPL12, ECSIT,
RPS19BP1, SLC2A4RG, ATP5F1D, STOML2, C19orf25, PPP1CA, NAT9, SLC46A1, ARL6IP4, DPRXP3, DDN, ZNF524, DNPH1, HGH1, SERTAD1, PIN1, C19orf33, PUSL1, MIIP, NOC4L, NDUFV1, FDXR, BAK1, TRIP6, TBC1D10B,
MANF, CDK16, CCDC127, MRPS34, ZNF593, TGM4, CLPP, RELL2, PTGES2, ENTR1, PORCN, TSPAN17, UQCRFS1, PEX16, MLST8, ZNHIT2, TSSC4, GTPBP6, TESK1, B4GALT2, HOMER3, MRPS2, ZFPL1, PRSS21, DYNC2I2,
MRPL4, ZNF205, ZNF296, NSMF, FPGS, STK16, POLD2, ARFIP2, HRAS, MCAT, DDRGK1, APRT, MRPL41, PDF, ASL, UBE2J2, DDX49, MPDU1, DCXR, RPL39P36, RP11-381E24.1, R3HDM4, ZNF787, RP11-408P14.1, HCG4,
YIF1A, COX5A, CD2BP2, INO80B-WBP1, SHARPIN, TMEM238, RCE1, MLF2, FBXW9, SDF2L1, JOSD2, NFKBIL1, RPS28P7, ZDHHC12, CIAO2B, RNF151, RPUSD1, ECI1, AAMP, TMEM256-PLSCR3, ADAT3, ANAPC15, GPR137, DUS3L, PRR22,
UBE2M, CTU2, SDHAF1, IKBKG, CRYGC, COX8A, NDUFB10, SUMO3, NPM3, TCEA2, TBCB, HSPBP1, GFER, POLE4, MRPL28, SYCE1L, ISOC2, RP11-779O18.2, KCTD17, PLCD3, IRAK1, TIMM13, MRM1, TUFM, ZNF777,
MAD2L2, TAX1BP3, FDX2, ARMC6, CIB1, SNX17, MRPL38, RPS2P5, OVCA2, RNF167, PDLIM4, TMUB1, RPL27A, SURF2, KLF16, FTSJ1, DUS1L, CPA2, POLR2L, R3HCC1, EIF3G, GET3, SLX9, PGLS, TBL3,
SLC38A5, PPP1R35, PDAP1, NDUFAF8, LKAAEAR1, SRM, RP11-763B22.3, ERI3, RP11-367E12.4, AUP1, COMTD1, AKT1S1, POLR2E, DEDD2, RPS21, RHBDD2, EMC6, SNRPC, ZMYND19, PHLDA2, COPRS, CCNQ, EEF1D, RALY, ATG4B,
RUVBL2, ZNF652P1, PRR7, MRPL37, CDIP1, NICOL1, NUDT16L1, DCTPP1, SHMT2, RPL23AP73, PAF1, TWF2, STX5, CCNO, ATAD3A, HSF1, ARRDC1, UBTD1, NAA10, NUDT22, GSTO3P, NHP2, AC004967.7, MRPL52, TMED9,
PSMD8, STUB1, RRP7A, OXLD1, GTF2H4, CDC34, DNAL4, AC004556.1, SLC25A6, AHCY, ATG4D, PKMYT1, SLC33A2, IMPDH1, PACSIN3, CNPY3, SGTA, CYP1A1, CTC-479C5.11, TSSK6, ACD, MPG, TXNDC17, CHMP1A, GNB2
